Organism: Homo sapiens
Source: GenCC gene-disease validity submissions

Genes (1):
- PALB2 (partner and localizer of BRCA2): strong (autosomal recessive, Ambry Genetics); definitive (autosomal recessive, ClinGen) PMID:17200671 PMID:17200672; strong (autosomal recessive, Labcorp Genetics (formerly Invitae)) PMID:17200671 PMID:17200672; definitive (autosomal recessive, G2P) PMID:17200671 PMID:17200672

Disease: Fanconi anemia complementation group N
Identifier: MONDO:0012565
